GO0050768 negative regulation of neurogenesis
Mus musculus, miEAA, miRWalk GO mature

microRNAs (15):
mmu-let-7b-5p, mmu-miR-122-5p, mmu-miR-124-3p, mmu-miR-146a-5p, mmu-miR-15a-5p, mmu-miR-16-5p, mmu-miR-181a-5p, mmu-miR-190a-5p, mmu-miR-223-3p, mmu-miR-26a-5p, mmu-miR-324-3p, mmu-miR-34a-5p, mmu-miR-758-3p, mmu-miR-7b-5p, mmu-miR-9-5p
